Transcription factor: TGIF1 (TGFB induced factor homeobox 1)
Species: Homo sapiens
Database: ChEA3 tissue library, circulatory
Content: genes co-expressed with the factor in samples of this tissue

Co-expressed genes (300):
EFCAB10, COX16, MAST1, IZUMO2, PRELID3B, CCDC27, SFR1, B3GALT1, LSM5, FLG2, ANKRD62, DUSP28, RPL21P135, MTCO1P25, AC110926.4, SNTG1, DEPDC4, H4C15, CTB-167G5.6, RP4-635E18.9, AKIP1, PCDHA9, AC005281.1, FRMPD1, TSLIG1,
CYP3A43, CCR6, PRAM1, SFT2D3, CFAP418, RSPH10B, DNAJC28, RP11-34P1.1, RP11-382D8.5, MIR9-1HG, AZU1, RP5-994D16.11, GRTP1, OLA1P2, RP11-367E12.4, RSPH10B2, PSMD10P2, CEACAM5, CHMP4C, RP11-58E21.1, MAP3K9, MDS2, GABRG3, ZNF716, VENTXP4,
AGMAT, DPYSL5, LINC03042, RP11-339B9.1, AARSD1, CPB1, ZNF321P, HMGB1P8, NIM1K, TRIML2, ZMYND10, KLC3, RBM22P2, MTTP, PSTK, CTB-159G17.3, RP4-701O16.5, KRTAP9-6, GON7, DSTNP2, TMPRSS11B, CYP2B6, RP11-804M7.1, RRN3P3, BNIP3P37,
MS4A10, RP11-52B19.10, UBTD2, POLR1C, HMGN1P10, WDR97, ZNF843, NR6A1, BNIP3P28, RNF223, RP11-643G16.4, ZNF492, TADA2A, C1QTNF2, SLC30A8, ADAM5, FUT2BP, RPL7P41, CTRC, CMB9-22P13.1, CTSW, AC111200.2, DMC1, TMEM191C, CA14,
KCNH6, HUS1, CTD-2568A17.1, RP11-570L14.1, TMEM41B, CDHR4, MEMO1, RUNDC3A, CARMIL1, IMMP1L, GNG4, KICS2, OSBPL6, AC005086.2, ZNG1E, ZNG1F, MINAR2, CFAP263, STAC2, C9orf153, AARD, HMGB1P39, AC019109.1, RP11-467J12.4, CH17-60O17.11,
IGHVII-44-2D, SV2C, YWHAQP5, BMP3, DNAAF1, C10orf67, PRXL2C, AC016712.1, SCNM1, RP3-499B10.3, GEMIN6, CASP8, BCL2L14, AC074141.3, CLEC3A, PMCHL1, IMPA2, MCOLN3, TMC4, RP11-791G16.2, PIGH, LIPH, SLC67A1, RHBG, TRMT10A,
CSTF1, C12orf57, MARVELD3, C16orf54, EPHA1, RP11-503N18.5, MISFA, RP11-362F19.2, FGF8, GNAZ, CGAS, WDR93, ZSCAN22, ABHD1, BSND, MCOLN2, ZNF578, RAB36, PAQR8, CORO2A, TCTN2, COX7B, AC005752.10, ZYG11A, LILRA5,
BCL2L15, ITGAE, CCNB3P1, KCNJ11, BNIPL, SHH, ING1, TRPM8, EIF5A2, RNF215, POU2F3, SEZ6, PHYHD1, NOS2P3, KCNJ16, LCTL, PNPLA1, NCCRP1, PSD4, SPAG1, CRADD, UBE2N, CYP4F3, SCML2, AICDA,
CRB3, APOBEC3D, EFCAB11, NLRP11, RIPPLY3, TTC19, CHMP1B, OLAH, AC010287.1, C9orf78, NYAP2, EYA1, MTND2P12, TNFAIP8, TAT, EIF5AP2, SCAND3, KRABD4, GSDMA, CA6, CRX, KLRK1, SLC15A1, MROH7-TTC4, U2AF1L4,
NFKB1, SLC3A1, FAM76A, TMEM266, RNF19B, KIAA1210, SYT14, FAM221B, SGPP2, MACC1, ZNF215, CEP164P1, IFT56, TMEM144, AL354828.1, ARHGEF39, TMEM52B, SLC47A2, RND2, SCYL3, APOBEC3F, MAPT, SLC7A9, AC093698.1, CDC42SE2,
C16orf89, NDUFAF4, ARID5B, MPZL3, AC005176.2, CCDC126, SLC26A4, PDCD10, DBR1, GOLGA6L1, FUT9, TEDDM1, USP27X, ATP1A4, RP11-628J14.1, IAPP, RP11-179A10.2, DNAAF2, TMBIM4, OR13I1P, RP11-15G8.1, INAVA, RP11-346I3.2, CDH7, DYDC1,
USE1, ACSL6, FRG2, CNR2, FAM153CP, RPP30, AL354828.2, TMEM105, TUBA5P, OSER1, PAX9, XRRA1, LLNLF-187D8.1, KLK11, KLHL34, SPACA9, CHIAP2, RP11-288H12.3, PLA2G2D, ZNF280B, ANKRD45, BSPRY, RIMS2, NLRP8, PLD5
